Organism: Macaca mulatta
Source: Gene Ontology annotations
Aspect: biological process
Evidence codes: IEA electronic annotation

Genes annotated directly (1):
- IL23A (interleukin 23 subunit alpha): involved in, IEA

Further genes annotated to more specific terms (103):
AGER, AMBRA1, ANXA1, AP3B1, ATP11C, AXL, BCL6, BRD2, CASP8, CBFB, CCR1, CD4, CD46, CD74, CORO1C, CSF1, DCSTAMP, DDRGK1, DLK1, DUSP10, EEIG1, EP300, EVI2B, FADD, FES,
FOXO3, FOXP3, GAS6, GATA3, GLI3, HAX1, HCLS1, HSF1, IFNG, IHH, IL12B, IL17A, IL18, IL2, IL34, IL36B, IL4, IL4I1, INPP5D, KAT5, KLHL25, LEF1, MALT1, MAMU-DRA, MDK,
MMP14, NCKAP1L, NKAP, NLRP3, NOTCH2, NXPE3, OPA1, PCID2, PCK1, PF4, PIK3R6, PLA2G3, POU4F1, POU4F2, PPARGC1B, PRKCZ, PRKDC, RAG1, RARA, RASGRP1, RHOA, RHOH, RIPK1, RUNX1, RUNX3,
SART1, SHH, SOCS1, SOCS5, SOX13, SOX4, SPI1, SYK, TAPBPL, TESC, TGFB1, TM4SF19, TMEM64, TNF, TNFRSF11A, TNFSF11, TNFSF9, TRAF6, TREM2, VNN1, VSIR, XBP1, ZAP70, ZBTB1, ZBTB16,
ZBTB7B, ZFP36L1, ZMIZ1

GO term: positive regulation of leukocyte differentiation
Any process that activates or increases the frequency, rate or extent of leukocyte differentiation.
Identifier: GO:1902107
Synonyms: positive regulation of immune cell differentiation; positive regulation of leucocyte differentiation; up regulation of immune cell differentiation; up regulation of leucocyte differentiation; up regulation of leukocyte differentiation; up-regulation of immune cell differentiation
Parent terms: is a regulation of leukocyte differentiation; is a positive regulation of hemopoiesis
Regulates: positively regulates leukocyte differentiation
Child terms with annotated genes: positive regulation of myeloid leukocyte differentiation (39); positive regulation of lymphocyte differentiation (66); positive regulation of dendritic cell differentiation (1)
